MP_CRANIAL_BOSSING
Mus musculus, MSigDB 2026.2.Mm, Mammalian Phenotype Ontology

abnormal prominence or protrusion of various bones of the skull; most often occurs in the frontal bones beneath the forehead

Exact source: MP:0030263

Members (5):
Casp3 Fkrp Kptn Ltbp3 Rogdi
